Adult Diffuse Large Cell Lymphoma
Homo sapiens, Harmonizome dataset DisGeNET Gene-Disease Associations

Link: https://www.disgenet.org/browser/0/1/0/C0278762
Set type: disease
Association: gene-disease associations curated from genetic association studies
Measurement: genetic association by data aggregation from genome-wide association and other genetic association studies

Genes (35):
KRT20, MLH1, CCND1, BCL2, STAT3, ABCB1, TP73, MTAP, TBC1D9, MS4A1, MYC, PAX5, REL, CDK4, PDLIM7, CD14, CDK2, BCL3, TNFRSF8, MME, ITGAX, RTEL1, UHMK1, TP53, BCL6,
PIM1, ARHGAP24, TYMS, IGH, PRDM1, SLC7A4, SELL, MSH2, CDKN2A, CD19
